# 2-iminobutanoate/2-iminopropanoate deaminase activity

Organism: Canis lupus familiaris
Source: Gene Ontology annotations
Aspect: molecular function
Evidence codes: IEA electronic annotation

Catalyzes the hydrolytic deamination of imine intermediates formed by several types of pyridoxal-5'-phosphate-dependent dehydratases, such as EC 4.3.1.19 and EC 4.3.1.17.

Genes annotated directly (1):
- RIDA (reactive intermediate imine deaminase A homolog): enables, IEA

Identifier: GO:0120241
Parent terms: is a deaminase activity
